Rectal Prolapse
Homo sapiens, Harmonizome dataset DisGeNET Gene-Disease Associations

Link: https://www.disgenet.org/browser/0/1/0/C0034888
Set type: disease
Association: gene-disease associations curated from genetic association studies
Measurement: genetic association by data aggregation from genome-wide association and other genetic association studies

Genes (45):
MMP1, MRTFA, CRIM1, BCOR, CLIP2, LIMK1, MLXIPL, IL10, LIG4, RPS6KA3, TCL1A, GAB2, BAZ1B, PSPN, GTF2I, PSPH, TNXB, EPHB2, MAPK1, PTEN, RFC2, CCBE1, TAB2, CFTR, REG1A,
RAPH1, TGFB1, PLAU, STXBP3, TIMP1, NSUN2, ELN, LTBP4, BMPR1A, TCL1B, GTF2IRD1, RIDA, TBL2, BPIFA2, FBLN5, NAA10, GPR4, STK11, MSMB, FCGR2A
